# E2F7 (E2F transcription factor 7)

Organism: Homo sapiens
Source: ChEA3 tissue library, hematopoietic
Content: genes co-expressed with the factor in samples of this tissue

Co-expressed genes (300):
TRAJ45, AC073464.7, TRAJ47, IGLV3-2, TRAJ46, RP3-341D10.1, AL031601.4, AP000648.6, RP11-250H24.6, KCNH8, CTD-2554C21.1, MRPL37P1, PCMTD1P7, CHD7, ANKRD20A2P, CYP4F25P, MFN2, KBTBD11-OT1, RP11-350D23.4, UBTD2, RARRES2, JMJD7, DDX50P1, IGFL3, RP11-402J7.2,
RP13-210D15.8, ZFYVE1, GDAP2, AC105342.1, DDX19B, BOD1, GUSBP4, LDC1P, RARG, RP13-313G19.2, TPRA1, RP11-330M2.3, RP11-247I13.6, SUB1P4, CLEC5A, KLHL29, FUCA1, DISP1, TRMT6, RP11-15J10.8, FBLL1, TRAF3, MTFR2, NSD2, RNF123,
RTL10, SEPTIN2, EPS8L2, ZFP30, KIFAP3, ZNF669, HMGB2P1, RP11-392E22.9, RP11-175I17.6, STAG3L4, RP11-529K1.3, MPC1, MTCO1P3, NADSYN1, TMEM217, BUB3, HAUS2, SLC23A1, ZNF443, ABCA1, GUSBP8, PLA2G4F, NEMP2, CAMLG, STAG3,
CYTH4, TPMTP2, RP11-397P13.6, ATG14, VBP1, RPS27P22, TIMM9P2, LPGAT1, MTATP6P13, AMY1C, RNF10, WWP2, CYP4F30P, RP11-574K11.27, CSPG4P11, RP11-564D11.3, MRPL55, VANGL1, NDUFV2, RP4-687K1.2, ADD1, LSP1P2, RPL32P29, GOLGA6L11P, STRN4,
ABI1, DHX32, HMGN2P7, BUB3P1, NEIL3, HMGB3P1, PSKH1, RP11-384A12.1, RP11-1036E20.7, MTF2, SERPINC1, USP53, PIK3C3, RP11-793H4.1, RPIA, SFPQ, RP11-72B4.2, CTC-429P9.4, RP11-211A18.1, KANSL2, RAD17, RP11-532F6.2, L3HYPDH, THAP3, CSPG4P3Y,
CSPG4P4Y, PRRC2C, BCRP3, DNAJC27, MKI67, CTC-459F4.6, USP41P, NIP7, MCM4, SMIM11B, KIF18B, TMEM131L, PRKCE, MTCO3P5, SNRPCP20, MASTL, TUSC2, RP11-366M4.19, HSDL2, RRM2, RP11-447L10.1, RP11-351I24.3, NFATC4, TMEM178A, DVL3,
TESK2, TIPARP, MTCO3P43, PSRC1, ANLN, DSN1, WASF1P1, IGHVIII-11-1, RP11-466F5.9, RP11-129G17.2, PKMYT1, ARPC4-TTLL3, RP11-43F13.1, ARIH2P1, SLC7A6, CCDC39, OR7A19P, CTD-2290P7.1, DNAJA1, TMPO, DHFRP1, SREK1, LRRN1, CCNA2, RP11-560I19.2,
ZNF777, HSPA8P7, TRBV7-3, PIAS2, SLFN14, ABHD18, TBC1D31, PTPRD, ADA2, AURKB, RP11-162A12.3, LIG1, ATP6V1B2, PMS2P1, ZNF555, NCOA5, NCAPG, GNRH1, RP11-123C21.1, SAMTOR, PI4KAP2, KIFC1, STX7, FICD, RP11-525E9.1,
SERPINH1P1, DHFR, CTD-2014B16.1, MYBL2, MAST2, SMCHD1, AKR7A3, MCCC1, RP11-20I23.1, CEP55, GTF3C5, JPT2, CCDC126, HASPIN, UHRF1, SLC30A1, ASCC1, CXXC5, RACGAP1, HMGB2, AC007387.2, F12, OR2Z1, UBALD1, N4BP2,
FLRT1, MROH8, E2F8, TIMELESS, HMGA1P7, CTA-313A17.3, DBN1, EIF2AK1, ZNF160, PRCD, NUF2, CENPW, GOLGA8DP, NUP88, STIL, LARP1, CEP85L, NCOA2, RP11-347C18.4, PARP11, RP11-132J14.3, CDK1, AKR1B1P2, CENPO, MTERF4,
RP11-62E14.2, CDK5RAP2, CTD-3057O21.1, RP3-431C21.1, ALDH6A1, ICOSLG, NEK4, YAF2, RAD21, MTCO3P9, CSNK1A1P1, ZMIZ1, RP11-381E24.1, CSGALNACT1, AL592183.1, CLEC18A, POLA2, HJURP, CENPU, POLR2J, ISCU, CYP21A2, RP4-682E18.1, RP11-434J24.2, RIC1,
XYLT2, COX6B1P4, ZNF827, FANCA, ZBTB43, MKI67P1, HIC2, RP11-92C4.4, C2orf68, JAGN1, AFG3L2, RABAC1, CORT, IFT27, DNMBP, ZNF257, DNMT1, APOBEC3H, PLS1, BIN2P2, RP11-347C12.1, ARHGAP11A, ATAT1, UCN3, SRSF9P1
